Organism: Homo sapiens
Source: Harmonizome dataset CTD Gene-Chemical Interactions
Set type: chemical
Association: gene-chemical associations by manual literature curation
Measurement: association by literature curation

Genes (18):
ANP32B ATM CASP3 CASP9 CCND1 CDC25B CDKN1A CHEK1 CHEK2 H2AX MET MYC PARP1 SMC1A SMC3 SP1 TP53 XIAP

Set: clofarabine
Link: http://ctdbase.org/detail.go?type=chem&acc=C068329
